cytokine receptor activity
Danio rerio, Gene Ontology annotations

Combining with a cytokine and transmitting the signal from one side of the membrane to the other to initiate a change in cell activity.

Identifier: GO:0004896
Parent terms: is a transmembrane signaling receptor activity; is a immune receptor activity
Child terms with annotated genes: interferon receptor activity (1); interleukin-1 receptor activity (4); interleukin-7 receptor activity (1); chemokine receptor activity (30); interleukin-17 receptor activity (7)
Aspect: molecular function
Evidence codes: IBA biological aspect of ancestor; IEA electronic annotation

Genes annotated directly (2):
- cd44a (CD44 molecule (IN blood group) a): contributes to, IBA
- cd44b (CD44 molecule (IN blood group) b): contributes to, IBA

Genes annotated directly: enables, IEA (9):
- il11ra (interleukin 11 receptor subunit alpha)
- il12ba (interleukin 12Ba)
- il12bb (interleukin 12B, b)
- il21r.2 (interleukin 21 receptor, tandem duplicate 2)
- il4r.1 (interleukin 4 receptor, tandem duplicate 1)
- il4r.2 (interleukin 4 receptor, tandem duplicate 2)
- il6r (interleukin 6 receptor)
- il7r (interleukin 7 receptor)
- lifrb (LIF receptor subunit alpha b)

Genes annotated directly: enables, IBA (7):
crfb2 f3b ifngr1 il20ra il21r.1 prlrb si:dkeyp-75h12.7

Genes annotated directly: enables, IEA; IBA (4):
- prlra (prolactin receptor a)
- lifra (LIF receptor subunit alpha a)
- il2rgb (interleukin 2 receptor subunit gamma b)
- il2rb (interleukin 2 receptor subunit beta)

Further genes annotated to more specific terms (41):
zmp:0000000936, il1rapl1a, ccr11.1, cxcr3.3, ccr2, ccr8.2, il1rapl2, ccr12a, ccr12b.2, rxfp3.3a3, il1rap, wu:fl23c11, rxfp3.3a2, ackr4b, xcr1b.3, cxcr5, ccr9b, gpr75, ackr3a, il17rb, xcr1b.1, ccr6a, ccr12b.1, il17rc, si:ch211-207g17.3,
xcr1a.1, si:ch211-207e14.4, ccr8.1, il17ra1a, cxcr2, rxfp3.2a, cxcr1, si:cabz01093077.1, il17rd, ccr6b, cxcr3.2, il17rel, rxfp3.3a1, cxcr3.1, ccr9a, ackr4a
